Organism: Homo sapiens
Source: Harmonizome dataset DisGeNET Gene-Disease Associations
Set type: disease
Association: gene-disease associations curated from genetic association studies
Measurement: genetic association by data aggregation from genome-wide association and other genetic association studies

Genes (88):
MKS1, PDE6B, BBS9, ADIPOQ, LEP, LPO, MARVELD2, GLIS2, STUB1, CEP131, SULT1A4, EHD1, MYH14, INPP5E, NDN, MKKS, BBS5, PECAM1, IL18, PCM1, IFT172, MYO9A, GPT, BBS10, CBLL2,
STOML3, TMEM67, CCDC28B, FEZ1, IFT27, RCVRN, KIF7, BBS7, PLLP, BBS2, ASTN2, WDPCP, RFX1, TBC1D32, BBS4, MCHR1, SULT1A3, NPHP1, TTC8, INVS, CEP19, ERG, BBS12, MYO3B, RHO,
MAGEL2, ZDHHC24, CEP290, FEM1B, SDCCAG8, LZTFL1, KIF2A, TNFRSF11B, MUL1, TRPV1, SCAPER, USP35, IQCB1, GFAP, NPY2R, TRAPPC3, RIN2, ARL6, BBIP1, PRKN, CEP164, VEGFA, IFT74, RTEL1, PIGX,
AZIN1, NMB, BBS1, TRIM32, RAPGEF5, INSR, CFAP418, ALMS1, OFD1, MYO7A, NPY, KIFC3, RAB8A

Gene list: Bardet-Biedl Syndrome
An autosomal recessive disease that results from mutations in multiple BBS genes affecting cellular cilia structure or function (ciliopathy) resulting in variable presentation and characterized principally by obesity, retinitis pigmentosa,vision loss, polydactyly, mental retardation, hypogonadism, and renal failure in some cases. (Human Disease Ontology, DOID_1935)
Link: https://www.disgenet.org/browser/0/1/0/C0752166
